nuclear migration (GO:0007097)
Danio rerio, FishEnrichr library GO Biological Process 2018

Set type: genes annotated to a Gene Ontology biological process

Genes (13):
cetn4, dctn1a, dctn2, dctn4, pafah1b1a, pafah1b1b, prkci, prkcz, si:ch211-207i1, syne1b, syne2a, syne3, tmem201
